# Fabry Disease

Organism: Rattus norvegicus
Source: SMPDB, Enrichment Map gene sets
Note: members projected from human orthologs

Genes (21):
- Acer1 (alkaline ceramidase 1)
- Acer3 (alkaline ceramidase 3)
- Arsa (arylsulfatase A)
- B4galt6 (beta-1,4-galactosyltransferase 6)
- Cerk (ceramide kinase)
- Degs2 (delta(4)-desaturase, sphingolipid 2)
- Enpp7 (ectonucleotide pyrophosphatase/phosphodiesterase 7)
- Galc (galactosylceramidase)
- Gla (galactosidase, alpha)
- Glb1 (galactosidase, beta 1)
- Kdsr (3-ketodihydrosphingosine reductase)
- Neu3 (neuraminidase 3)
- Plpp1 (phospholipid phosphatase 1)
- Sgms1 (sphingomyelin synthase 1)
- Sgpl1 (sphingosine-1-phosphate lyase 1)
- Sgpp2 (sphingosine-1-phosphate phosphatase 2)
- Sphk2 (sphingosine kinase 2)
- Sptlc1 (serine palmitoyltransferase, long chain base subunit 1)
- Sptlc2 (serine palmitoyltransferase, long chain base subunit 2)
- Ugcg (UDP-glucose ceramide glucosyltransferase)
- Ugt8 (UDP glycosyltransferase 8)

Identifier: SMP0000525
